GO term: regulation of glycogen biosynthetic process
Species: Saccharomyces cerevisiae S288C
Database: Gene Ontology annotations
Description: Any process that modulates the frequency, rate or extent of the chemical reactions and pathways resulting in the formation of glycogen.
Identifier: GO:0005979
Synonyms: regulation of glycogen anabolism; regulation of glycogen biosynthesis; regulation of glycogen formation; regulation of glycogen synthesis
Parent terms: is a regulation of glucan biosynthetic process; is a regulation of glycogen metabolic process
Regulates: regulates glycogen biosynthetic process
Child terms with annotated genes: negative regulation of glycogen biosynthetic process (5)
Aspect: biological process
Evidence codes: IBA biological aspect of ancestor; IGI genetic interaction; IMP mutant phenotype; IPI physical interaction; NAS non-traceable author statement

Genes annotated directly (11):
- PHO85 (cyclin-dependent serine/threonine-protein kinase PHO85): involved in, NAS PMID:11602261; NAS PMID:12407105; NAS PMID:9584169
- SAK1 (serine/threonine protein kinase SAK1): involved in, IMP PMID:15340085
- PCL7 (Pcl7p): involved in, IGI with PCL6 PMID:11602261; IGI with SNF1 PMID:11602261; IGI with PCL10 PMID:11602261; IGI with PCL8 PMID:11602261; 1 more
- PIG2 (putative protein phosphatase regulator PIG2): involved in, IPI with GSY2 PMID:9046081; IBA
- PCL8 (Pcl8p): involved in, NAS PMID:12407105
- PCL10 (Pcl10p): involved in, NAS PMID:9584169
- PIG1 (protein phosphatase regulator PIG1): involved in, IGI with GAC1 PMID:9046081; IBA
- GAC1 (protein phosphatase regulator GAC1): involved in, NAS PMID:11459182; IBA
- GIP2 (Gip2p): involved in, IBA
- GLC7 (type 1 serine/threonine-protein phosphatase catalytic subunit GLC7): involved in, NAS PMID:11459182; IMP PMID:1660885
- PCL6 (Pcl6p): involved in, IGI with PCL7 PMID:11602261; IGI with SNF1 PMID:11602261; IGI with PCL10 PMID:11602261; IGI with PCL8 PMID:11602261; 1 more

Complexes and other annotated entities (5):
- PCL7-PHO85 kinase complex: involved in, NAS PMID:11602261
- GAC1-GLC7 phosphatase complex: involved in, NAS PMID:11459182
- PCL8-PHO85 kinase complex: involved in, NAS PMID:12407105
- PCL6-PHO85 kinase complex: involved in, NAS PMID:11602261
- PCL10-PHO85 kinase complex: involved in, NAS PMID:9584169

Further genes annotated to more specific terms (2):
PSK1, PSK2
